# modulation of chemical synaptic transmission

Organism: Bos taurus
Source: Gene Ontology annotations
Aspect: biological process
Evidence codes: IBA biological aspect of ancestor; IEA electronic annotation; ISS sequence or structural similarity

Any process that modulates the frequency or amplitude of synaptic transmission, the process of communication from a neuron to a target (neuron, muscle, or secretory cell) across a synapse. Amplitude, in this case, refers to the change in postsynaptic membrane potential due to a single instance of synaptic transmission.

Genes annotated directly (2):
- ARRB2 (arrestin beta 2): involved in, IEA; IBA
- PPP3CA (protein phosphatase 3 catalytic subunit alpha): involved in, ISS

Genes annotated directly: involved in, IEA (39):
- PAFAH1B1 (platelet activating factor acetylhydrolase 1b regulatory subunit 1)
- CX3CR1 (C-X3-C motif chemokine receptor 1)
- EPHA7 (EPH receptor A7)
- STX3 (syntaxin 3)
- GRIN2A (glutamate ionotropic receptor NMDA type subunit 2A)
- MAPK3 (mitogen-activated protein kinase 3)
- PFN2 (profilin 2)
- CACNA1A (calcium voltage-gated channel subunit alpha1 A)
- ADCY1 (adenylate cyclase 1)
- PRKN (parkin RBR E3 ubiquitin protein ligase)
- RELN (reelin)
- GRIN2C (glutamate ionotropic receptor NMDA type subunit 2C)
- GPER1 (G protein-coupled estrogen receptor 1)
- EPHB1 (EPH receptor B1)
- PRKAR2B (protein kinase cAMP-dependent type II regulatory subunit beta)
- ARHGAP44 (Rho GTPase activating protein 44)
- DLGAP3 (DLG associated protein 3)
- PTPRS (protein tyrosine phosphatase receptor type S)
- NTNG1 (netrin G1)
- SYP (synaptophysin)
- DGKE (diacylglycerol kinase epsilon)
- SLC6A6 (solute carrier family 6 member 6)
- TNR (tenascin R)
- GNAI2 (G protein subunit alpha i2)
- SHANK1 (SH3 and multiple ankyrin repeat domains 1)
- LRFN2 (leucine rich repeat and fibronectin type III domain containing 2)
- SYNGAP1 (synaptic Ras GTPase activating protein 1)
- CNTNAP4 (contactin associated protein family member 4)
- BAIAP3 (BAI1 associated protein 3)
- NPTN (neuroplastin)
- PLPPR4 (phospholipid phosphatase related 4)
- PRKAR1B (protein kinase cAMP-dependent type I regulatory subunit beta)
- RPS6KB1 (ribosomal protein S6 kinase B1)
- PXK (PX domain containing serine/threonine kinase like)
- RTN4 (reticulon 4)
- NTNG2 (netrin G2)
- FYN (FYN proto-oncogene, Src family tyrosine kinase)
- ARC (activity regulated cytoskeleton associated protein)
- LRRK2 (leucine rich repeat kinase 2)

Genes annotated directly: involved in, IBA (19):
- GRIA2 (glutamate ionotropic receptor AMPA type subunit 2)
- BDNF (brain derived neurotrophic factor)
- GRID2 (glutamate ionotropic receptor delta type subunit 2)
- NTF4 (neurotrophin 4)
- DLGAP1 (DLG associated protein 1)
- NTF3 (neurotrophin 3)
- NXPH2 (neurexophilin 2)
- GRIN3B (glutamate ionotropic receptor NMDA type subunit 3B)
- NXPH3 (neurexophilin 3)
- GRIK4 (glutamate ionotropic receptor kainate type subunit 4)
- CPLX2 (complexin 2)
- NLGN3 (neuroligin 3)
- CPLX1 (complexin 1)
- GRIA3 (glutamate ionotropic receptor AMPA type subunit 3)
- CPLX4 (complexin 4)
- CPLX3 (complexin 3)
- NGF (nerve growth factor)
- ABR (ABR activator of RhoGEF and GTPase)
- GRIN3A (glutamate ionotropic receptor NMDA type subunit 3A)

Genes annotated directly: involved in, IBA; IEA (5):
NXPH1, BCR, BTBD9, NXPH4, LRRC4C

Further genes annotated to more specific terms (188):
A0A3Q1NCE9, ABL1, ACE, ACTN1, ADGRB1, ADIPOQ, ADORA2B, ADRA2A, ADRB2, AGER, AKAP5, ANAPC2, APOE, ARF1, ATAD1, ATF4, BGLAP, C17H22orf39, C1QL1, C1QL2, C1QL3, C1QL4, CACNG3, CACNG4, CACNG5,
CACNG7, CACNG8, CALB2, CALHM2, CAMK2B, CAMK2D, CBLN1, CBLN3, CCL2, CDC20, CDK5, CHRD, CHRM1, CHRNA1, CHRNA2, CHRNA3, CHRNA4, CHRNA5, CHRNA6, CHRNB3, CLMP, CLN3, CNR2, COLQ, CRHR1,
CUX2, CYFIP1, CYP46A1, DCC, DGKI, DLG4, DRD1, DRD2, DRD4, DTNBP1, DVL1, EFNB3, EPHA4, EPHB2, F2R, FBXO45, FLOT1, FXR1, FXR2, GIPC1, GIPC2, GLRA3, GNAO1, GPR151, GRIN2B,
GRIN2D, GRM2, GRM4, GRM5, GRM6, GRM7, GRM8, GSK3B, HCRT, HOMER1, HOMER3, IGF1, IGSF21, INA, JPH3, JPH4, KCNB1, KCTD13, KIF5B, LAMP5, LGI1, LGMN, LRRC7, LZTS1, MAP1A,
MAPK8IP2, MCTP2, MEF2C, MIR320A-1, MIR320A-2, MIR324, MIR342, MIR421, MIR433, MIR541, MIR545, MIR95, MME, MPP2, MYO6, NALCN, NCDN, NEFL, NETO1, NEUROD2, NGFR, NLGN2, NOG, NPAS4, NPS,
NRN1, NSMF, NTRK2, OPHN1, OXTR, PICK1, PLCL2, PLG, PNKD, PREPL, PRKACA, PRKCB, PRRT1, PTN, RAB5A, RAP1A, RAP1B, RAPSN, RASGRF1, RASGRF2, RGS14, RIMS1, RNF167, SCT, SHISA8,
SHISA9, SIPA1L1, SLC1A1, SLC24A1, SLC24A2, SLC38A1, SLC38A2, SLC4A10, SLC4A8, SLC6A9, SLC7A10, SLC8A2, SLC8A3, SLITRK5, SNAPIN, SORCS2, STXBP5L, SV2B, SV2C, SYN1, SYNPO, SYT1, SYT12, SYT8, TMEM108,
TMEM25, TPRG1L, TRIO, TSPOAP1, UNC13C, VASP, VGF, WNT5A, YTHDF1, YWHAG, YWHAH, ZDHHC12, ZDHHC17

Identifier: GO:0050804
Synonyms: regulation of chemical synaptic transmission; regulation of synaptic transmission
Parent terms: is a regulation of trans-synaptic signaling
Regulates: regulates chemical synaptic transmission
Child terms with annotated genes: regulation of synaptic transmission, cholinergic (2); regulation of synaptic transmission, dopaminergic (3); regulation of synaptic transmission, GABAergic (12); regulation of neurotransmitter secretion (30); regulation of synaptic plasticity (87); negative regulation of synaptic transmission (11); positive regulation of synaptic transmission (52); regulation of synaptic transmission, glutamatergic (30); regulation of synaptic activity (1); regulation of synaptic transmission, glycinergic (2); modulation of excitatory postsynaptic potential (10); regulation of modification of synapse structure, modulating synaptic transmission (2); postsynaptic modulation of chemical synaptic transmission (13); presynaptic modulation of chemical synaptic transmission (28); regulation of translation at synapse, modulating synaptic transmission (3); trans-synaptic signaling, modulating synaptic transmission (12); regulation of spontaneous synaptic transmission (1); regulation of trans-synaptic signaling by BDNF, modulating synaptic transmission (1); regulation of neuromuscular synaptic transmission (1)
